Gene list: aggresome
Species: Homo sapiens
Database: Harmonizome dataset COMPARTMENTS Experimental Protein Localization Evidence Scores
Description: An inclusion body formed by dynein-dependent retrograde transport of an aggregated protein on microtubules. (Gene Ontology, GO_0016235)
Set type: cellular component
Association: protein-cellular component associations by integrating evidence from experimental studies
Measurement: association by data aggregation

Genes (40):
- TSPOAP1 (TSPO associated protein 1)
- ABI1 (abl interactor 1)
- TRIM66 (tripartite motif containing 66)
- WDR37 (WD repeat domain 37)
- BTN3A1 (butyrophilin subfamily 3 member A1)
- CDH1 (cadherin 1)
- ACVR1C (activin A receptor type 1C)
- UNC13B (unc-13 homolog B)
- CALN1 (calneuron 1)
- ITFG1 (integrin alpha FG-GAP repeat containing 1)
- GPR180 (G protein-coupled receptor 180)
- SEC62 (SEC62 preprotein translocation factor)
- RSBN1L (round spermatid basic protein 1 like)
- PRPF40B (pre-mRNA processing factor 40B)
- ZNF449 (zinc finger protein 449)
- MVB12A (multivesicular body subunit 12A)
- POLD1 (DNA polymerase delta 1, catalytic subunit)
- XRN2 (5'-3' exoribonuclease 2)
- JAZF1 (JAZF zinc finger 1)
- MLST8 (MTOR associated protein MLST8)
- CCT8 (chaperonin containing TCP1 subunit 8)
- ZNHIT6 (zinc finger HIT-type containing 6)
- SYNE2 (spectrin repeat containing nuclear envelope protein 2)
- PGS1 (phosphatidylglycerophosphate synthase 1)
- TMEM131 (transmembrane protein 131)
- CHCHD7 (coiled-coil-helix-coiled-coil-helix domain containing 7)
- RTL5 (retrotransposon Gag like 5)
- SIPA1L2 (signal induced proliferation associated 1 like 2)
- ADCY3 (adenylate cyclase 3)
- ZFP69 (ZFP69 zinc finger protein)
- SKP2 (S-phase kinase associated protein 2)
- ZNF189 (zinc finger protein 189)
- ERMARD (ER membrane associated RNA degradation)
- PFDN5 (prefoldin subunit 5)
- URB2 (URB2 ribosome biogenesis homolog)
- CABIN1 (calcineurin binding protein 1)
- GIT1 (GIT ArfGAP 1)
- PGM3 (phosphoglucomutase 3)
- DBF4B (DBF4B-CDC7 kinase regulatory subunit)
- DLEU1 (deleted in lymphocytic leukemia 1)
